Organism: Saccharomyces cerevisiae S288C
Source: Saccharomyces Genome Database phenotype annotations

Genes whose perturbation gives this phenotype (2):
- GDH1 (glutamate dehydrogenase (NADP(+)) GDH1): null, classical genetics PMID:11562373
- GDH3 (glutamate dehydrogenase (NADP(+)) GDH3): null, classical genetics PMID:11562373

Phenotype: vegetative growth: decreased rate (ethanol)
Parent terms: is a vegetative growth: decreased rate
